Organism: Sus scrofa
Source: Gene Ontology annotations
Aspect: biological process
Evidence codes: IBA biological aspect of ancestor

Genes annotated directly (1):
- ERRFI1 (ERBB receptor feedback inhibitor 1): involved in, IBA

GO term: negative regulation of epidermal growth factor-activated receptor activity
Any process that stops, prevents, or reduces the frequency, rate or extent of EGF-activated receptor activity.
Identifier: GO:0007175
Synonyms: down regulation of epidermal growth factor receptor activity; down-regulation of epidermal growth factor receptor activity; downregulation of epidermal growth factor receptor activity; EGF receptor downregulation; negative regulation of EGF receptor activity; negative regulation of EGFR activity
Parent terms: is a negative regulation of epidermal growth factor receptor signaling pathway; is a negative regulation of protein tyrosine kinase activity; is a negative regulation of signaling receptor activity
